GO term: response to starvation
Species: Candida parapsilosis CDC317
Database: Gene Ontology annotations
Description: Any process that results in a change in state or activity of a cell or an organism (in terms of movement, secretion, enzyme production, gene expression, etc.) as a result of a starvation stimulus, deprivation of nourishment.
Identifier: GO:0042594
Parent terms: is a response to stress; is a response to nutrient levels
Child terms with annotated genes: cellular response to starvation (8); response to metal ion starvation (1)
Aspect: biological process
Evidence codes: IEA electronic annotation

Genes annotated directly (2):
- PDE2 (3',5'-cyclic-nucleotide phosphodiesterase): acts upstream of or within, IEA
- BCY1 (cAMP-dependent protein kinase regulatory subunit): acts upstream of or within, IEA

Further genes annotated to more specific terms (8):
- CPAR2_212100 (Zn(2+) transporter)
- RIM15 (protein kinase)
- CGA1
- AFT2 (Aft2p)
- FRP1 (Frp1p)
- CPAR2_102450 (phosphatase regulator)
- FRP2 (Frp2p)
- FBP1 (fructose 1,6-bisphosphate 1-phosphatase)
